Gene list: H3K4me1 mammary epithelial cell hg19
Species: Homo sapiens
Database: Enrichr library ENCODE Histone Modifications 2015
Set type: genes marked by a histone modification in a cell type, from ChIP-seq
Resource: http://genome.ucsc.edu/ENCODE/downloads.html

Genes (2000):
LOC257358, TCF24, DEFB135, SELL, STRA6, ZBBX, FDX2, GPT, SYPL1, RXFP4, HSD52, ISL2, LOC284798, CTSF, CC2D1A, ZNF843, GHR, CHEK1, MIRLET7G, FAM217B, CADM3, CAPN6, FAM50B, C10orf67, MYL5,
NFATC2, ARB2BP, TMEM86A, FGF23, CMKLR2, CLVS2, WSCD2, FLRT2, SFT2D3, LHFPL3, PXYLP1, MIR190B, SLC25A6, ADAMTS20, MIR676, PF4V1, GPD1, FAM120A2P, FSIP2, ALPP, LOC728819, SERTAD4-AS1, KRTAP4-8, HNMT, DPY19L2P2,
C11orf52, NHLRC1, ITM2C, HYMAI, LOC728392, ULBP1, TRMT9B, MON1A, SHROOM1, ATRIP, TCEANC, ASCC1, CFH, TAF10, IRS4, FRMPD4, FIGNL1, RPF1, MYOZ1, ZNHIT1, ADAMTS16, TNFRSF1B, MRGPRX4, CFAP221, BBOX1,
GREB1L, APOBEC3H, SAT2, PSRC1, ISLR2, CLIC3, SNORA80B, LOC153684, SEMA3E, SLC35F4, EDC4, ADORA1, IFT172, NT5C1A, MGC2889, PSCA, CNTFR, EFNB3, TOMM20L, NMU, GPRASP2, CR1, LOC100505715, GPR75, VWA8,
GRIN2D, NTSR2, RPL21P44, HOPX, TMEM132E, MFAP2, PKIG, TTC12, RASA4CP, CMYA5, LOC283299, KLF15, GRPR, FRY, FER1L4, XKR9, PDIA5, MTARC1, EVI5, TIGD2, ADIG, ORAI3, TRPM6, PNMT, HUNK,
WDR17, DUS4L, LOC643923, EMILIN2, XKR4, IFI44, PRSS35, CLDN12, KIAA1614, MRPL36, HENMT1, CIMAP1C, SPINK13, NPHP4, CACNB2, ZIC5, MGARP, SPAG8, ANO5, ZSCAN10, SNORD38A, PACRG, WASH2P, TRAPPC9, TRPV1,
RASSF1, TRIP13, GSDMC, LINC00113, SYT2, CORO2A, NEUROG2, LOC389493, PI16, C1QTNF12, PPP1R14A, TNFSF10, ZNF184, DLG2, SULF2, TLR5, CLXN, ZCCHC12, LENG9, ALDH1L1, STXBP5L, TRIM46, SNORD114-15, EIF4E, MDFIC,
NAXE, PADI2, LOC729966, LOC100127983, RPL19P12, TMEM145, C3orf70, AGBL2, CDCP2, NRARP, ABHD12B, CCN4, PEAK3, TM6SF1, AMBRA1, TSPAN33, ALOX5AP, RFX7, SYNE1, CAPN14, POU2AF3, C8orf74, RSPH14, KCND3, ZCCHC9,
ZNF608, GLIPR2, MISO1, PRDM14, LOC100130093, SSMEM1, CYTH4, DHRS4L2, ELK4, MRPL27, TEKT3, SYT6, LOC400027, JAK3, SELENOT, MIR4740, ZNF660, GDF15, RGS16, GPR152, RASGRP2, APBB1, MFSD2B, CR1L, PRRT3,
C10orf95, NOL4, NDRG2, TEKT2, LOC100506757, FAM193A, ARMCX4, CAPS2, PLCB1, SLC66A1LP, MEFV, SERP2, LCN15, WDR93, ANO9, DHRS4-AS1, NXF1, IL32, LOC100505702, PRDM6, TIPE3, C4BPB, SWI5, AP4M1, STAG3,
RDH13, PSPC1, FBXO39, NKAPL, COMMD7, MLST8, RAB3IP, ATP6V0D2, MARCHF10, HEXA, DNAJB14, LRRC3B, CPE, ATP23, DBX2, CATSPER3, LOC100287846, DUSP11, CORO7-PAM16, CCNL1, DKK2, IQGAP2, SUMF1, SYNC, CROCC,
UFSP1, ATL3, CLMP, FGF18, PCDHGA1, TJP2, MIR378D2, THRA, BNIPL, F13A1, GABRB1, PANX2, ANPEP, CCDC169-SOHLH2, MIR2682, PRXL2A, MIR4276, TREH, PLAT, KCTD19, LOC728012, RNF207, CAMK2N2, LINC02913, TTC27,
NPR3, H4C13, ZNF236, MIR3943, C12orf56, UBE2D4, FCRLA, NR4A3, SHISAL2A, XAF1, NRG2, CYTL1, CFAP144, SYT14, INPP4A, CDHR4, RNF150, RAET1L, CCDC186, SLC6A7, LOC100133308, KLHDC8A, HAP1, MIR4514, ATP5MF,
ZNF75A, IZUMO1R, IRAK1BP1, SLC12A8, CABCOCO1, TRIM6-TRIM34, MIR3199-1, PHOSPHO1, SNORD58C, LOC728084, LOC440461, C1orf226, ZNF606, CCDC197, TMEM216, ROPN1L, MAP3K7CL, AMIGO1, SORBS3, KNSTRN, APOL6, CAMK2G, TFEB, NACAD, FAXDC2,
MIR19B1, AMZ1, SHISA5, EEF1A2, ZMYM3, TFAP2E, ENTREP1, PRR19, PGF, H3C7, DTX3, CCDC28B, TBX20, ZNF593, CALHM4, PEX2, ETNK2, YPEL1, TMEM242, ADCYAP1R1, LOC286467, AKT3, SLPI, PAIP1, SERPINB9,
APOD, FAM20A, ADISSP, FN3K, FREM3, MIR484, SLIT1, C3AR1, VDAC3, LOC285501, RGN, AMPD1, ALKBH7, ARHGAP27, LOC149773, DYNC1I1, UNK, SNX2, UNC119B, SNORA51, CLSTN3, TNFRSF18, TLR2, PLSCR4, NTNG1,
CCDC85A, IRF4, LGR5, MIR4645, OCA2, LOC401463, CDK16, HEXA-AS1, PECR, MIR4736, CAPG, ITGAX, HDAC7, DRC5, LOC285548, KCNH1, SLURP1, B3GNT7, NRK, HMX2, UPK3A, SLC35F6, OLFML3, GGACT, CSPG4,
CD96, SNUPN, ZKSCAN7, HRH1, GLYATL1, ATOH1, CBS, ANGPTL5, RNASE8, LRRC73, CITED1, SH2D1B, IL17B, TIGD7, EDARADD, FOXJ3, KCNK6, LIFR, EGR4, GPR3, SNRNP70, SEC14L1, C8orf48, BORCS7-ASMT, LOC100131366,
SLC12A7, FADS6, WDR36, ADAMTS12, LOC375196, CCDC63, CLEC11A, NKAIN2, TMCC2, RIPOR2, IL17C, MIR4787, HOXD1, COL5A2, VSTM5, LHFPL5, ZNF253, LCE3D, MUCL1, SLC52A1, PIP5K1B, IL12RB2, NHSL2, GPN3, SACS,
LOC100271702, ENTPD5, CD53, DPY19L2P4, ACOT1, CHST10, SGSM1, MIR143, RANBP3L, CCDC87, GABRA2, PWWP2B, CCL22, GPR20, LOC282997, DNAH10, NUP133, FIBIN, TM4SF19, ATP8A2, AKR1B10, LOC100507055, ADNP2, TDP1, S1PR3,
PGLYRP4, NAA80, LOC641518, SCGN, WNT6, ERICH5, MAN1C1, GAST, MIR4634, SLC2A8, ESM1, LCE3E, DMGDH, SNORD30, CCDC178, FGL1, RNF222, SPTBN5, ANKRD63, GNMT, HAUS1, IL21R, STK36, SIRPB1, CYP4F3,
ALDH5A1, SLC7A7, MUC20, C1QTNF2, DNAJC15, ZDHHC21, FOXD3, PSAPL1, TRMT2B, SNORD79, BORCS7, SNORA6, GDF6, FGF19, LACTB, RNLS, SAMHD1, DNAH14, NALF2, HYPK, GJB6, NRSN1, IL23A, SLC45A4, ITGA10,
USP11, MSLN, DDX19B, ZNF501, COL21A1, HES7, HOXB7, GRAMD4, BCL2A1, PREX2, NKX2-6, UCN, ZNF474, URGCP, STXBP6, LINC02694, ZNF667, OXT, MIR3649, LRRC34, SNRPB2, IL12B, MAT2B, SNX32, TMEM108,
LOC728613, NMUR1, BLOC1S5-TXNDC5, CAMK1, CHRNA3, ZNF488, RSPO4, CILP2, PEX12, HAND1, CRYL1, NHLH2, MIR647, GOLM1, FCHSD1, LMOD1, COQ3, COL22A1, CEMP1, MIR874, SLITRK6, SLITRK5, KIF16B, ECEL1P2, SNORA71A,
RDH16, CDC42, FAM167A, GRAMD1B, TRA2B, RNASEL, IL17RB, EVPL, KANSL3, ZNF433, ZSWIM2, LOC100499484, LAMC3, MMP19, ADRA2A, LAGE3, MMP13, CLDN19, GPX7, NPPC, CYP4X1, SLC26A8, RNF25, CALML5, MRPL46,
PTPRD, SCG2, ANK1, ADCY3, LMTK3, CPA6, CC2D2A, DERL3, TNFRSF19, LTBP3, RNF32-DT, ANKRD26, TLE2, MMP1, HMCN1, SOX21, DNAH7, ARHGAP30, ISL1, CMTM3, CSDC2, BBOF1, DISP3, LINC01600, FPGS,
MYRF, SLEAR, RTEL1, CLDN8, FBXL21P, MIR4657, FLT4, SYNGR3, ART4, CENPS-CORT, MIR1307, CRACR2A, LINC00652, LOC728724, PHETA2, SNORD105, LOC100130581, LOC100506688, TEAD2, PIK3R5, LGALS9, MIR4491, CYB561, IGF2BP1, DIRAS3,
MELTF, NODAL, FOXO1, PARP10, MRPS11, BEX3, TSC22D4, MRPS10, GPI, CENPS, HSPB9, TRIM67, ZNF382, ENPP4, EGFEM1P, SLC16A9, MAP7, HERC6, LOC344967, DDO, SNORA65, SIM2, SUSD1, SGSM3, TLR3,
GALM, HMOX1, PLCG2, MGC16703, SLC40A1, SCARNA20, TMEM25, BRICD5, TUFT1, LRRN2, SOWAHA, WDR31, IFIT3, SMPD3, PDK4, ENHO, DENND1A, SLC30A5, PIERCE1, REEP4, PCSK2, CNTD1, CHSY3, ZIC3, ABCG4,
DOCK8, YBX2, METTL24, RAMP1, CCDC181, LOC730102, IKZF3, ATG9B, SMIM43, RCN3, GPR68, SCGB3A1, TMPRSS11F, SH3BGRL2, MPPED2, RNF182, CCDC25, ALKAL1, FAM181A-AS1, SFRP2, PLA2G4B, LCP1, MIR3680-1, PAX5, HID1,
LOC84856, OTULINL, APOC1, KY, LOC392232, FBXO9, MFGE8, DNALI1, CRB3, DNAH8, LYRM9, LBX2, RHBG, SCIN, ZNF132, B4GALT3, MIR25, MIR99B, NANP, NUDT17, MSL3B, TMEM59L, BPIFB1, ACOXL, DOCK2,
CELF5, CHMP7, HTR1B, TRAPPC5, DIRAS2, ADGRB3, PLA2G4C, STK32A, POF1B, MAP6D1, SNORD102, ABHD2, EXT2, TUSC3, PPM1E, SDHAP3, KRT15, MIR152, ELOVL3, PLOD3, TMC6, GALNT15, TFPI, ADGRF2P, RIC3,
SVOP, SNHG20, ABCA6, EIF4EBP3, LOC100505633, MIR3143, ABCA11P, TRAPPC3L, PRODH, LOC648809, GNG8, SNORA63, CFAP119, PTGS1, SULT1A2, MYO3B, C2CD4B, SYBU, CLDN1, SEC14L6, MIR4727, FRRS1L, IKZF1, UPB1, ZNF577,
CHCHD10, ECM1, LOC100631378, CBX6, MIRLET7E, REPIN1, CALCRL, TMEM272, LINC01587, SHTN1, NKAIN3, SULT1A1, ZNF812P, SHISAL1, GADL1, BRD9, ICA1, ZNF518A, CHRNB4, TNFRSF14, SIGIRR, DDIT4L, COL17A1, LOC201477, SLC68A1,
TUSC1, SNORA41, TRMT61A, LOC641467, PCDHGA3, LOXL2, ARB2A, NUDT10, DRD5, PRSS21, ETS2, EMP3, RIC8A, REM2, ZNF70, MMP11, SPRR2D, LPAR5, DCLK1, KLHL13, SLAMF7, LHX8, SLC35F1, EFCAB10, NLGN3,
NRROS, TMEM37, PLEKHA6, CLLU1, C5orf52, CHCHD6, C1RL-AS1, SERPINB9P1, TRAF5, ATP5MF-PTCD1, CELSR3, ANO3, RYR3, CHST6, RNF138, SLC16A10, SERPINB4, GNPTAB, MIR3609, FZD5, PLEKHA3, KCNA4, MRPL11, TNFRSF13C, NT5M,
LOC646324, HMSD, HECW2, CAMP, SHISA3, PRXL2B, IL17RC, GPR137, MIR323B, NEK10, SUOX, SLC39A8, ZNF671, EML3, SIRPG, PTGDR, TMPRSS12, LOC401074, SGK1, ADGRA2, MIR1182, M1AP, SYCE2, FBN1, GPRC5B,
C11orf16, GLRX2, VTCN1, LOC100128993, SAXO4, ECRG4, CLPSL2, LHPP, RIMKLA, CHRNE, CRIP3, LINC03122, CCDC3, MCRIP1, RBAK-RBAKDN, TLE6, STAT6, SULT4A1, ELMO3, PSORS1C2, MIR4320, CFAP161, ANXA11, DNAH6, MRPS18A,
RELN, TRPA1, POPDC1-AS1, LCN8, KLHDC1, DHH, P2RY6, GRIA2, STK33, CORO7, CD8A, GLRA3, MAP3K15, LOC100506874, RRAGD, PES1, HBM, KCNC3, GPX2, GNA14, RBAK, ZNF215, CCDC62, ZNF890P, N4BP2,
SERPINA1, DACT3, TPK1, SERPINE3, PDP2, FGFBP2, NOLC1, LINC00319, KLHL23, PDLIM3, DES, PSMC2, LOC100129480, EIF2B3, PRSS3, DTNA, SLC6A4, CRISPLD1, SNTG1, ALG3, LOC645434, DNAL1, LRRC59, SLC25A35, PNMA8A,
ARAP1, GABRR1, PLCD4, RALYL, ARMC3, JDP2, ATP5MC2, WFDC3, SNORD1A, HACD3, ZNF584, CRY2, TMEM150C, HYDIN, EFCAB13, MIR648, SCN3B, TSSK3, UMPS, LOC644714, OR7E91P, RAP1GAP, SLC9A7P1, CPT2, PMFBP1,
BMP3, GPRASP3, PCDH12, TLR1, F2RL3, KRTAP4-7, NXPH2, GOLT1A, PRICKLE2, SLC31A1, P2RX2, MOGAT1, MTNR1B, SECISBP2L, MIR2277, STRA13, GLUL, TNFSF12, PNMA3, LOC100507127, SERPINA13P, AOX1, CCDC169, PPM1J, OPLAH,
C1QL2, GPC3, NEUROG1, SOX14, IRX4, SPSB4, SLFN12L, SLC38A4, SLC25A26, INPP4B, FLJ43390, GDF5, ADAM8, IL11RA, PABPC3, C11orf86, C3orf62, COL27A1, TNFRSF10B, CNPY2, SCN8A, KCNJ16, BLNK, EFHB, PTGR2,
GUCY1B2, RFPL3, MT1G, IL18, NPAS1, SNORD88C, SLC29A2, MIR98, DLAT, LAMA2, SLC61A1, ANGPTL2, ARHGEF3, VASH1, LTO1, LDHD, TNFRSF12A, GATA4, CAND2, LOC100616668, RCC1L, CEP15, ARFGEF3, PIGV, TBCEL,
TAPBPL, VSTM2A, ZNF774, ZNF467, BECN1, PHF11, BICDL3P, ANKRD36BP2, TWIST1, ISM2, SLC36A2, FRAS1, HTR2A, GTSE1-DT, TTC39A, GJC2, PYROXD2, ADARB2, BMP8B, PRR29, WIF1, SLC2A10, ALOX15, NRN1L, SLC27A3,
LOC375190, FANCL, ARHGEF37, DDB1, IL36G, DMRT1, LRRC15, BMPER, MFAP5, SLC35D1, TMC4, RGS7BP, ALOX12P2, HYAL3, GSTM4, GLIS3, TTBK2, GJC3, SCUBE3, FLJ36777, DNASE1L2, CALCA, DOCK3, INPP5B, GLDN,
SLC38A11, HYI, SECISBP2, TICAM2, RSAD2, CYRIA, AMOT, ATG10, INSYN2A, CD24, CCDC184, MTHFD1, SLC38A3, MIR3115, DENND2B, MIR4638, SOSTDC1, PTGFR, LCE1C, FPR1, FRZB, HLA-H, TAC1, TRDMT1, PRR18,
FAM47E-STBD1, BSN-DT, ACTA1, VILL, NPY, PEX11A, MAPT, MST1, MEIOC, PTCHD1, DDX25, LOC100131176, ZDHHC1, SKAP1, BLOC1S5, CCDC180, SLC6A1, MICU3, LRRC61, LOC100132724, LIPT1, RPP25L, ZNF222, SCRN1, TMEM212,
ABCA13, PLA2G4F, BBS5, IFI30, CFAP141, CINP, PKMYT1, PHOSPHO2-KLHL23, PLLP, LCN2, PPFIBP2, PTPN5, TECPR2, ZBTB8B, AUNIP, SPDYA, LRRC32, FHAD1, POU4F1, CNNM1, SLC60A1, MLNR, ZNF473CR, SOX9, RNF180,
BDP1, NEBL, ABCG2, VTI1B, SNORD32A, RPP25, FXN, GSPT1, PRORSD1P, QNG1, LOC100130386, MCCC2, BAALC-AS2, SYNM, LOC339529, TUBAL3, SLF2, PRECSIT, SNF8, ATP6V0E1, GIT2, PRSS12, L3MBTL4, ADPRH, ACHE,
PLS1, COL6A4P1, DCTN6, NOTO, MYADM, SYN2, LEF1, STEAP1B, SMYD5, TGM5, LOC728558, ZNF177, PTPA, LINC00052, PDZD7, LTF, SULT1B1, KIRREL3, IRX6, RCAN2, SLAMF9, LOC100288748, KLK7, LOC100134259, DIAPH2,
RAB33A, SPRR2A, LOC100506229, BRME1, NTRK3, NME6, SULT2B1, PLA2G7, KCNJ2-AS1, PSTK, TSHZ2, RHOQ, CX3CR1, MID1, TSSC4, ST6GAL2, SLC11A2, EPO, MMP10, PRELP, AFAP1-AS1, ABCC13, GLOD5, SKINT1L, POSTN,
NIPSNAP3B, TBC1D1, HUS1, GMCL1, EXOSC10, GPR162, SIRAL2, TMEM215, PRAP1, SNX12, TNC, PGCKA1, BBX, FLJ22184, THSD1, FAM186A, FOXRED2, IFT70A, LRRC14B, SV2C, FAABTP, LOC100133286, FGD3, AKR7A3, NAGA,
RNF128, ADH7, EFCC1, MAPK15, FAM174B, NAPG, TUBGCP4, LOC285629, SNORD96A, PPP1R36, UTP14C, TEF, DPH5, GBGT1, SYTL1, ABCD2, BANF2, HOXC12, GRIN1, TMC5, MEI1, CKMT2, PASK, RND1, TTPA,
NKX2-1, COLCA1, SPIRE2, PCDH15, WNK4, LOC100128071, LOC100292680, CBR3, DPY19L2, SLC6A20, LOC645166, RNF212, CCDC121, SUGT1P3, SCNN1B, ADSS1, NADK, S100A12, ANKUB1, COL19A1, PARVA, LINC00685, WDR41, LINC00313, MIR4788,
TSPAN10, ANKS1B, PROCA1, HCN1, TMEM196, CHST13, KCNJ6, SLC5A8, PEX26, RAMP2, BSG, PVR, MARK2P9, BCAS4, SPINK2, MDK, C19orf25, LIMCH1, PSMD5, RAB24, CTPS2, COASY, PFN3, CCDC13, CCNDBP1,
MPV17L, WBP2NL, METAP1D, TNFRSF11B, CATSPERD, TOR3A, COX6C, ATG16L2, LOC729950, ARPIN, KEAP1, MIR3922, CDH16, C2CD4C, NDE1, CDC25B, PCBD1, EGFLAM, CYP4F11, COX16, CCDC175, ARPIN-AP3S2, LOC284751, MIR3650, RTEL1-TNFRSF6B,
AKR1C3, NOP14-AS1, LOC286189, SNORD114-21, LBR, METTL27, HPD, SLC5A1, UBE3D, CDKL2, TIMM50, SPRR1A, DUSP26, MRPL24, IPO13, PLAAT5, C14orf39, LOC285965, LGALS7, PPIL2, DDN, C10orf53, LRRC25, HEPHL1, CD55,
MIR4434, RANBP2, PNPLA7, DLGAP1, DLL3, ZMYND10, TAKR, CYP2J2, LOC145474, GDPD3, ST3GAL6, IVD, C8G, PCTP, KDELR3, CRABP2, ANKRD45, SIAE, AIRE, NT5DC2, CHPT1, ZNF747, CIB3, EID3, CNTN5,
NUP62, KLC2, TTC33, TCEA3, VTRNA1-2, SPATS1, PKP3, OSR2, KCNF1, OXGR1, AMER2, GRINA, KSR1, UBE4A, RIMS1, TPPP3, DLL4, FKBP15, DNAJC18, SIPA1, CIMAP3, EFCAB14, MPND, ZNF783, IL17D,
HSD17B3, TM4SF19-DYNLT2B, ATP5F1A, SIRPB2, TKFC, C6orf141, SDCCAG8, ABRAXAS2, SNAP91, GINS3, LOC284023, EXD1, PHOSPHO2, ERBB3, GLP1R, LOC100507066, HRAS, MT1M, CFAP73, ACOT4, PDE1C, C20orf141, ADORA2B, LRRC75B, LOC283731,
WDR76, NCMAP, NKD1, RPL7, ACSL6, GABRQ, CLCA4, ATP1A1-AS1, JADE1, BANK1, MMP9, TTC23L, FBXO27, NAALAD2, PSMA8, VCF2, EME1, TMIGD1, NDFIP2, OTUB1, TMEM45B, EVI2B, FUT4, UPK3B, PPOX,
LYPD5, MIR148A, MIR3665, ETNPPL, CDNF, LOC100505478, GALNT6, CXCL14, OLR1, ULK3, KCNN2, PDE3A, ENTPD8, HMGCLL1, AFAP1, TCN2, TRIM15, MT1X, HLCS, CCNJ, SNAP23, STX1A, CLPTM1, HS6ST3, MIR93,
CD4, CCNI2, GSAP, TUBA8, SLC7A8, PALM2AKAP2, RIPPLY3, LOC100507240, KRTAP12-2, HES6, SON, ZNF629, SLC47A1, MEST, PHKG1, TNFSF12-TNFSF13, CWH43, LINC00160, LOC100507392, FGF1, ALOX15P1, CXCL11, P2RY8, GTSE1, PCDHAC2,
UBXN1, ANKRD1, CYP2S1, PDGFRB, MIR21, CCDC110, GAREM2, MLH3, TET1, MNMIP1, SLC49A3, FZD2, PCGF6, ZNF296, SPECC1, LYPD6B, CACNB3, CA3, ERICH6B, GZMB, DNM1L, TRAPPC6A, PPIE, TUBB3, IL10RA,
SFXN3, SLC6A2, MT1DP, DNMT3A, LOC100129427, ZNF529, DYNC1H1, EML6, FOXA2, F5, ZNF804A, GRM2, SARM1, SDK1, MACROH2A2, SNORD21, DISP1, GUSBP5, LRRC71, EMBP1, NELL1, SNORD59B, NMB, EXOC1, LYPD6,
ADAMTSL4, RAET1K, GNG11, FECH, P3H3, DGAT2L6, RNF32, IFI27L2, LOC440700, AWAT2, KDR, STMN3, LINGO3, KCNJ2, SPINK6, MGST1, LOC284648, NACA4P, NOP2, MITF, NUDT14, SPATA6L, LINC01558, LINC02872, PCP4,
FUT2, SMPDL3A, CLEC9A, EVPLL, SDHAF1, ARHGAP31, MSX2P1, DPYSL2, SCG5, MAGI2-AS3, TP53BP1, BOK, HOTAIR, KRTAP1-5, POLE2, TRNAU1AP, SEMA5B, GSTM2, AVPI1, STEAP4, DUSP13B, LRGUK, HADHB, SYPL2, DNAH11,
RFX6, COTL1, GKN1, ZBED3, HEY1, DCK, RLBP1, KRTAP19-1, DBNDD2, EPHX2, CNNM4, ACADS, ERAP2, AP1M2, LOC100216546, GPR75-ASB3, ZBTB8A, CFAP210, A2ML1, RAX, SYTL5, TCHHL1, TSSK6, C5orf46, KCNH4,
ZBTB14, ALPL, FRMD3, ALDH2, BEX1, TRIM7, LRRC8E, CDH15, LOC100190938, PLP2, MIR4256, DTX3L, DHX29, CES4A, CHI3L1, RASL12, CNN2, EFCAB12, MCTP1, RAB43, TOR4A, SMIM10, TLE5, IRAK3, CCN6,
TMEM88, C1S, HMGN3, ADGRV1, PEX11G, EPB41L4A-AS1, RBBP8NL, INPP5J, GORASP2, LIPH, CYP4F12, MAST1, KCNIP4, ANKEF1, GALNT16, MIR596, KCNT1, CCNP, TRIOBP, PACSIN1, RINL, ZAR1, TAX1BP1, KLHDC7A, SLC1A4,
PLIN5, TBX1, MIR3199-2, MIRLET7A2, AQP5, TTLL13, PLBD1, LOC644554, RTN1, RUNX2, EDN1, ZNF780B, GAS2, PKHD1L1, TNS1, SERTM1, ANKRD29, RAB11FIP1, ITGA9, SLA, TUBG2, NRG4, TBXT, FLT3, CD300LG,
ZNF517, NEK3, ATP2C1, CRYBG1, CH25H, GUCY1A2, SLIT2, RCBTB2, NSFL1C, ARMCX1, SDR16C5, EML1, IFT81, EXOC6B, NECAB1, ELOVL6, ARL11, SOWAHD, ALOX12, PCDHGA5, AK7, MIR1282, ZDHHC24, C5orf24, DHRS4L1,
ZFP3, IQCK, SP140L, MMP3, LINC00475, MYL9, ST8SIA5, CPNE5, KLRG2, ROS1, BST1, STX19, ATP11C, MTHFD2L, AGTR1, MCHR2, LOC100507140, TMPRSS11E, ACRBP, LOC100507300, SCNN1A, TDRD3, NPFFR2, ARMCX5, HCST,
DNA2, DAW1, ADGB, TXNDC16, DOC2A, LOC100128682, PCOLCE2, ANO4, ATXN7L3, LOC286238, OTOP2, ZNF341, C4orf51, FAM169A, FREM2, CCDC39, RASL11A, DMRT2, CABP7, GGT1, CTNND2, BTNL8, DGKI, ONECUT1, KIRREL2,
LOC100288077, MIR92A1, ZNF704, RASAL1, COXFA4L3, EPS8L1, C2orf72, TMEM144, FLJ41941, FNDC11, BMP8A, NFATC4, IGFBPL1, MIR4322, C22orf15, PLPPR5, MIR4799, SPTSSB, LCE1E, STOM, MTREX, PINX1, A2M, LDHC, MCF2L-AS1,
ZNF79, CXCL5, NPTX2, COL25A1, SPMIP8, CCDC50, RGS20, NEFL, SYNE4, MIR26A1, IFITM2, SLC22A4, HAUS4, TMEM63C, RASD1, ATP2C2, PELI3, TNFRSF8, LOC100131067, BATF3, CACFD1, ERICH3, HAR1B, CEP112, FAM221B,
TMOD1, RASGRF2, INSL4, LINC00336, LOC100130950, TAS1R1, PHLDB3, GPM6A, ARRB1, TOMM6, POU3F1, SHROOM4, GPR101, GPC4, S100B, ANKDD1A, TBKBP1, ENPP2, BHMT2, CCS, TBL1X, RAB4A, KCNJ10, LOC338579, EPHA3,
SPAG1, MCMDC2, TRAF1, MKRN1, ACY1, SYN3, RPS5, C14orf132, SHISA8, LOC388630, PIK3R4, KIF5A, MATN3, LOC201651, SPAG17, TMEM100, TNFRSF10D, TP53I3, C1orf216, PKIA, RASGRF1, C15orf61, SUGT1P1, GABRB2, ARHGEF19,
CCDC167, CDKN1A, SLC19A3, RGS7, ALOX5, MX1, ALOX12B, RTN4RL1, SNX14, AGAP2, WFDC10A, NDUFB2, UBE2Q2P1, GLIPR1L1, PIP4K2B, ZNF589, NWD1, GLRA2, RET, SERPINA5, SLC7A2, TMEM169, ACADVL, GPATCH1, VWA3B
